microRNA set: GO0048240 sperm capacitation
Species: Mus musculus
Database: miEAA, miRWalk GO mature

microRNAs (3):
mmu-miR-362-5p mmu-miR-541-5p mmu-miR-301b-3p
